# regulation of hormone levels

Organism: Mus musculus
Source: miEAA, miRPathDB GO Biological process mature

microRNAs (7):
mmu-miR-135a-5p mmu-miR-378b mmu-miR-151-3p mmu-miR-3074-1-3p mmu-miR-135b-5p mmu-miR-582-5p mmu-miR-463-3p
